Organism: Rattus norvegicus
Source: miEAA, GO Annotations indirect mature

microRNAs (11):
- rno-miR-1-3p
- rno-miR-124-3p
- rno-miR-141-3p
- rno-miR-144-3p
- rno-miR-17-5p
- rno-miR-181c-5p
- rno-miR-199a-5p
- rno-miR-27a-3p
- rno-miR-344b-1-3p
- rno-miR-542-3p
- rno-miR-98-5p

microRNA set: positive regulation of interleukin-10 production (GO:0032733)
